Organism: Homo sapiens
Source: Harmonizome dataset GeneSigDB Published Gene Signatures
Set type: PubMedID
Association: gene-PubMedID associations by PubMedID of publication reporting gene signature
Measurement: association by data aggregation

Genes (24):
- AMACR (alpha-methylacyl-CoA racemase)
- ATF3 (activating transcription factor 3)
- DKK1 (dickkopf Wnt signaling pathway inhibitor 1)
- ENC1 (ectodermal-neural cortex 1)
- GADD45A (growth arrest and DNA damage inducible alpha)
- GADD45B (growth arrest and DNA damage inducible beta)
- H3-3B (H3.3 histone B)
- IER5 (immediate early response 5)
- MAFF (MAF bZIP transcription factor F)
- MELK (maternal embryonic leucine zipper kinase)
- MYO10 (myosin X)
- OSR2 (odd-skipped related transciption factor 2)
- PMAIP1 (phorbol-12-myristate-13-acetate-induced protein 1)
- PPIF (peptidylprolyl isomerase F)
- PTGER4 (prostaglandin E receptor 4)
- PTPRK (protein tyrosine phosphatase receptor type K)
- RBMS1 (RNA binding motif single stranded interacting protein 1)
- SDC4 (syndecan 4)
- STC2 (stanniocalcin 2)
- TACSTD2 (tumor associated calcium signal transducer 2)
- TBCC (tubulin folding cofactor C)
- TNFAIP6 (TNF alpha induced protein 6)
- TPBG (trophoblast glycoprotein)
- TUBB (tubulin beta class I)

Set: 15026349-Table1c
Study: PMID:15026349
Link: http://genesigdb.org/genesigdb/signaturedetail.jsp?signatureId=15026349-Table1c
